GSK977620A
Homo sapiens, Probes & Drugs

Targets (34):
- MAPK11 (mitogen-activated protein kinase 11): inhibitor; biochemical pActivity 5.96
- IARS1 (isoleucyl-tRNA synthetase 1): inhibitor; biochemical pActivity 5.65
- RIOK2 (RIO kinase 2): inhibitor; biochemical pActivity 6.22
- PKN1 (protein kinase N1): inhibitor; biochemical pActivity 6.11
- CLK1 (CDC like kinase 1): inhibitor; biochemical pActivity 5.89
- LATS1 (large tumor suppressor kinase 1): inhibitor; biochemical pActivity 6.18
- CSNK2A1 (casein kinase 2 alpha 1): inhibitor; biochemical pActivity 5.7
- PRKACB (protein kinase cAMP-activated catalytic subunit beta): inhibitor; biochemical pActivity 6.13
- SLC2A10 (solute carrier family 2 member 10): inhibitor; biochemical pActivity 5.72
- PRKG1 (protein kinase cGMP-dependent 1): inhibitor; biochemical pActivity 6.45
- CLK4 (CDC like kinase 4): inhibitor; biochemical pActivity 6.08
- CHUK (component of inhibitor of nuclear factor kappa B kinase complex): biochemical pActivity 6.1
- NEK1 (NIMA related kinase 1): biochemical pActivity 5.26
- AKT1 (AKT serine/threonine kinase 1): inhibitor; biochemical pActivity 5.83
- ACAD11 (acyl-CoA dehydrogenase family member 11): inhibitor
- ROCK1 (Rho associated coiled-coil containing protein kinase 1): inhibitor; biochemical pActivity 6.36
- MAPK14 (mitogen-activated protein kinase 14): inhibitor; biochemical pActivity 5.82
- PKN2 (protein kinase N2): inhibitor; biochemical pActivity 5.73
- CSNK2A3 (casein kinase 2 alpha 3): inhibitor; biochemical pActivity 5.7
- SYK (spleen associated tyrosine kinase): inhibitor; biochemical pActivity 5.67
- PRKACA (protein kinase cAMP-activated catalytic subunit alpha): inhibitor; biochemical pActivity 6.32
- MELK (maternal embryonic leucine zipper kinase): inhibitor; biochemical pActivity 5.82
- AKT2 (AKT serine/threonine kinase 2): inhibitor; biochemical pActivity 5.79
- IKBKB (inhibitor of nuclear factor kappa B kinase subunit beta): biochemical pActivity 6.7
- PRKCD (protein kinase C delta): inhibitor; biochemical pActivity 5.76
- CSNK1A1 (casein kinase 1 alpha 1): inhibitor; biochemical pActivity 5.83
- PYGL (glycogen phosphorylase L): inhibitor; biochemical pActivity 5.65
- HSP90AA1 (heat shock protein 90 alpha family class A member 1): inhibitor; biochemical pActivity 5.7
- PRKCA (protein kinase C alpha): inhibitor; biochemical pActivity 5.82
- ROCK2 (Rho associated coiled-coil containing protein kinase 2): inhibitor; biochemical pActivity 6.39
- CDC42BPG (CDC42 binding protein kinase gamma): inhibitor; biochemical pActivity 6.35
- ADCK1 (aarF domain containing kinase 1): inhibitor; biochemical pActivity 6.84
- RPS6KB1 (ribosomal protein S6 kinase B1): inhibitor; biochemical pActivity 5.77
- ILK (integrin linked kinase): inhibitor; biochemical pActivity 5.63
